Organism: Mus musculus
Source: Alliance of Genome Resources disease annotations
Evidence codes: IEA electronic annotation; TAS traceable author statement

Associated genes (4):
- Hspa5 (heat shock protein family A (Hsp70) member 5): implicated via orthology, IEA based on HSPA5 (Hsa)
- Slc6a2 (solute carrier family 6 (neurotransmitter transporter, noradrenalin), member 2): implicated via orthology, IEA based on dat-1 (Cel)
- Slc6a3 (solute carrier family 6 (neurotransmitter transporter, dopamine), member 3): implicated via orthology, IEA based on dat-1 (Cel)
- Dbh (dopamine beta hydroxylase): implicated, TAS (Dbh<tm1Rpa>) PMID:7715704 | implicated via orthology, IEA based on DBH (Hsa)

Disease: dopamine beta-hydroxylase deficiency
An inherited metabolic disorder characterized by decreased beta-hydroxylation of dopamine in nerves resulting in impaired autonomic noradrenergic neurotransmission and clinical features including severely decreased norepinephrine levels, orthostatic hypotension, ptosis, nasal stuffiness, and delayed eye opening that has material basis in autosomal recessive inheritance of homozygous or compound heterozygous mutation in the dopamine beta-hydroxylase gene (DBH) on chromosome 9q34.
Identifier: DOID:0090145
Synonyms: congenital dopamine beta hydroxylase deficiency; dopamine b-hydroxylase; noradrenaline deficiency; norepinephrine deficiency; orthostatic hypotension 1; ORTHYP1
Parent terms: is a inherited metabolic disorder; is a Orthostatic Hypotension
